Transcription factor: ELL (elongation factor for RNA polymerase II)
Species: Homo sapiens
Database: TFLink, small-scale evidence

Targets (4):
- BAX (BCL2 associated X, apoptosis regulator): inferred by curator [TRRUST]; PMID 15851483, 29087512
- MDM2 (MDM2 proto-oncogene): inferred by curator [TRRUST]; PMID 15851483, 29087512
- E2F1 (E2F transcription factor 1): inferred by curator [TRRUST]; PMID 24344198, 29087512
- CDKN1A (cyclin dependent kinase inhibitor 1A): inferred by curator [TRRUST]; PMID 15851483, 29087512
